Organism: Mus musculus
Source: miEAA, GO Annotations indirect mature

microRNAs (48):
- mmu-miR-301b-3p
- mmu-miR-449a-5p
- mmu-miR-665-3p
- mmu-miR-5107-5p
- mmu-miR-1199-5p
- mmu-miR-1195
- mmu-miR-876-5p
- mmu-miR-449b
- mmu-miR-26a-5p
- mmu-miR-3084-3p
- mmu-miR-15a-5p
- mmu-miR-340-5p
- mmu-miR-742-3p
- mmu-miR-149-5p
- mmu-miR-804
- mmu-miR-129-5p
- mmu-miR-380-3p
- mmu-miR-425-5p
- mmu-miR-466f-3p
- mmu-miR-202-5p
- mmu-miR-449c-5p
- mmu-miR-10b-5p
- mmu-miR-34b-5p
- mmu-miR-298-5p
- mmu-miR-654-5p
- mmu-miR-19b-3p
- mmu-miR-7078-3p
- mmu-miR-706
- mmu-miR-30e-5p
- mmu-miR-467f
- mmu-miR-466q
- mmu-miR-324-3p
- mmu-miR-709
- mmu-miR-34a-5p
- mmu-miR-669c-3p
- mmu-miR-3089-5p
- mmu-miR-34c-5p
- mmu-miR-1192
- mmu-miR-290a-5p
- mmu-miR-339-5p
- mmu-miR-17-5p
- mmu-miR-10a-5p
- mmu-miR-495-3p
- mmu-miR-24-3p
- mmu-miR-292a-5p
- mmu-miR-181a-5p
- mmu-miR-5135
- mmu-miR-30b-3p

microRNA set: peptidyl-prolyl cis-trans isomerase activity (GO:0003755)
